Organism: Mus musculus
Source: Enrichr library WikiPathways 2024 Mouse
Set type: genes taking part in a curated pathway
Resource: https://www.wikipathways.org/

Genes (17):
- Arc (activity regulated cytoskeletal-associated protein)
- Ppp3ca (protein phosphatase 3, catalytic subunit, alpha isoform)
- Trpv1 (transient receptor potential cation channel, subfamily V, member 1)
- Plcd4 (phospholipase C, delta 4)
- Plek (pleckstrin)
- Fmr1 (fragile X messenger ribonucleoprotein 1)
- Prkcb (protein kinase C, beta)
- Pomc (pro-opiomelanocortin-alpha)
- Fos (Fos proto-oncogene, AP-1 transcription factor subunit)
- Grm1 (glutamate receptor, metabotropic 1)
- Htr2c (5-hydroxytryptamine (serotonin) receptor 2C)
- Eef2 (eukaryotic translation elongation factor 2)
- Gabra1 (gamma-aminobutyric acid type A receptor subunit alpha 1)
- Crh (corticotropin releasing hormone)
- Camk2b (calcium/calmodulin-dependent protein kinase II, beta)
- Adra1a (adrenergic receptor, alpha 1a)
- Htr1a (5-hydroxytryptamine (serotonin) receptor 1A)

Gene list: Serotonin And Anxiety WP2141
